OSTF1 (Homo sapiens): relations recorded in MSigDB transcription factor motif sets

OSTF1 has its expression controlled by GABPA; GABPB2; LEF1.